Organism: Homo sapiens
Source: Orphanet rare diseases and associated genes

Associated genes (8):
- HACD1 (3-hydroxyacyl-CoA dehydratase 1): disease-causing germline mutation(s) (loss of function), PMID:23933735
- ITGA7 (integrin subunit alpha 7): disease-causing germline mutation(s), PMID:23800289
- MAP3K20 (mitogen-activated protein kinase kinase kinase 20): disease-causing germline mutation(s), PMID:27816943
- MYL2 (myosin light chain 2): disease-causing germline mutation(s), PMID:23365102
- ACTA1 (actin alpha 1, skeletal muscle): disease-causing germline mutation(s), PMID:20301436
- SELENON (selenoprotein N): disease-causing germline mutation(s), PMID:20301436
- TPM2 (tropomyosin 2): disease-causing germline mutation(s), PMID:22832343
- TPM3 (tropomyosin 3): disease-causing germline mutation(s), PMID:20301436

Disease: Congenital fiber-type disproportion myopathy
A rare genetic, congenital, non-dystrophic myopathy characterized by neonatal or infantile-onset hypotonia and mild to severe generalized muscle weakness.
Identifier: ORPHA:2020
Parent terms: is a Congenital myopathy; is a Qualitative or quantitative defects of alpha-actin; is a Qualitative or quantitative defects of selenoprotein N1; is a Qualitative or quantitative defects of tropomyosin
